# LINC00883

Organism: Homo sapiens
Source: miEAA, NPInter mature

microRNAs (7):
- hsa-miR-103a-2-5p
- hsa-miR-1224-3p
- hsa-miR-129-2-3p
- hsa-miR-129-5p
- hsa-miR-3167
- hsa-miR-34c-5p
- hsa-miR-876-5p
